Organism: Xenopus laevis
Source: Alliance of Genome Resources disease annotations
Evidence codes: IEA electronic annotation

Associated genes (6):
- adam28.2.S (ADAM metallopeptidase domain 28, gene 2 S homeolog): implicated via orthology, IEA based on ADAM28 (Hsa)
- carm1.L (coactivator associated arginine methyltransferase 1 L homeolog): marker via orthology, IEA based on CARM1 (Hsa)
- adam28.2.L (ADAM metallopeptidase domain 28, gene 2 L homeolog): implicated via orthology, IEA based on ADAM28 (Hsa)
- pik3ca.L (phosphatidylinositol-4,5-bisphosphate 3-kinase catalytic subunit alpha L homeolog): implicated via orthology, IEA based on PIK3CA (Hsa)
- carm1.S (coactivator associated arginine methyltransferase 1 S homeolog): marker via orthology, IEA based on CARM1 (Hsa)
- pik3ca.S (phosphatidylinositol-4,5-bisphosphate 3-kinase catalytic subunit alpha S homeolog): implicated via orthology, IEA based on PIK3CA (Hsa)

Disease: estrogen receptor-positive breast cancer
A hormone receptor-positive breast cancer that is characterized by the presence of estrogen receptors.
Identifier: DOID:0060075
Parent terms: is a hormone receptor-positive breast cancer
